# SLC35D1

Organism: Homo sapiens
Source: Harmonizome dataset Pathway Commons Protein-Protein Interactions
Set type: interacting protein
Association: protein-protein associations from low-throughput or high-throughput protein-protein interaction data
Measurement: association by data aggregation

solute carrier family 35 (UDP-GlcA/UDP-GalNAc transporter), member D1. Glycosylation of cellular glycoconjugates occurs in the endoplasmic reticulum (ER) and Golgi compartment, and requires transport of nucleotide sugars from the cytosol into the lumen of the ER and Golgi by specific transporters. The protein encoded by this gene resides in the ER, and transports both UDP-glucuronic acid (UDP-GlcA) and UDP-N-acetylgalactosamine (UDP-GalNAc) from the cytoplasm to the ER lumen. It may participate in glucuronidation and/or chondroitin sulfate biosynthesis. Mutations in this gene are associated with Schneckenbecken dysplasia.[provided by RefSeq, Sep 2009] (NCBI Entrez Gene Database, 23169)

Genes (3):
- HNF4A (hepatocyte nuclear factor 4 alpha)
- NRF1 (nuclear respiratory factor 1)
- UBC (ubiquitin C)

Link: http://www.ncbi.nlm.nih.gov/gene/23169
